microRNA set: NONMMUG014338
Species: Mus musculus
Database: miEAA, NPInter mature

microRNAs (27):
mmu-miR-1192, mmu-miR-1224-5p, mmu-miR-146a-5p, mmu-miR-146b-5p, mmu-miR-149-5p, mmu-miR-181a-5p, mmu-miR-181b-5p, mmu-miR-181c-5p, mmu-miR-181d-5p, mmu-miR-218-5p, mmu-miR-24-3p, mmu-miR-295-3p, mmu-miR-296-5p, mmu-miR-302d-3p, mmu-miR-342-3p, mmu-miR-377-3p, mmu-miR-486a-5p, mmu-miR-495-3p, mmu-miR-497a-5p, mmu-miR-6361, mmu-miR-6369, mmu-miR-6410, mmu-miR-6413, mmu-miR-6539, mmu-miR-670-3p,
mmu-miR-7002-3p, mmu-miR-7220-3p
